otolith formation
Rattus norvegicus, Gene Ontology annotations

The process that gives rise to an otolith. This process pertains to the initial formation of a structure from unspecified parts.

Identifier: GO:0032475
Parent terms: is a anatomical structure formation involved in morphogenesis; part of otolith morphogenesis
Aspect: biological process
Evidence codes: IBA biological aspect of ancestor; ISS sequence or structural similarity

Genes annotated directly (2):
- Otop1 (otopetrin 1): involved in, IBA
- Slc44a4 (solute carrier family 44, member 4): involved in, ISS
